GO term: aminoacyl-tRNA metabolism involved in translational fidelity
Species: Sus scrofa
Database: Gene Ontology annotations
Description: Any process which detects an amino-acid acetylated tRNA is charged with the correct amino acid, or removes incorrect amino acids from a charged tRNA. This process can be performed by tRNA synthases, or by subsequent reactions after tRNA aminoacylation.
Identifier: GO:0106074
Parent terms: is a tRNA metabolic process; is a regulation of translational fidelity
Aspect: biological process
Evidence codes: IEA electronic annotation

Genes annotated directly: involved in, IEA (13):
- AARS1 (alanyl-tRNA synthetase 1)
- AARS2 (alanyl-tRNA synthetase 2, mitochondrial)
- AARSD1 (alanyl-tRNA synthetase domain containing 1)
- DTD1 (D-aminoacyl-tRNA deacylase 1)
- DTD2 (D-aminoacyl-tRNA deacylase 2)
- IARS1 (isoleucyl-tRNA synthetase 1)
- IARS2 (isoleucyl-tRNA synthetase 2, mitochondrial)
- LARS1 (leucyl-tRNA synthetase 1)
- LARS2 (leucyl-tRNA synthetase 2, mitochondrial)
- LOC100514282 (prolyl-tRNA synthetase associated domain-containing protein 1)
- TARS2 (threonyl-tRNA synthetase 2, mitochondrial)
- VARS1 (valyl-tRNA synthetase 1)
- VARS2 (valyl-tRNA synthetase 2, mitochondrial)
